GALR3 (Homo sapiens): relations recorded in curated interaction databases

GALR3 interacts with GOLPH3L (BioGRID) [PMID 33961781]; LTF (BioGRID) [PMID 33961781]; MYC (BioGRID) [PMID 20848231]; PPIB (BioGRID) [PMID 33961781]; TMED8 (BioGRID) [PMID 33961781].